Organism: Homo sapiens
Source: Alliance of Genome Resources disease annotations
Evidence codes: IAGP association of genotype and phenotype; IEP expression pattern

Associated genes (7):
- HLA-DQA1 (major histocompatibility complex, class II, DQ alpha 1): implicated, IAGP PMID:11835809
- HLA-DQB1 (major histocompatibility complex, class II, DQ beta 1): implicated, IAGP PMID:19176112; IAGP PMID:17605936
- HLA-DRB1 (major histocompatibility complex, class II, DR beta 1): implicated, IAGP PMID:9548078; IAGP PMID:20216938; IAGP PMID:15603876; 1 more
- IFNG (interferon gamma): marker, IEP PMID:21334264
- ITGB2 (integrin subunit beta 2): marker, IEP PMID:21297967
- STAT4 (signal transducer and activator of transcription 4): implicated, IAGP PMID:20438790
- TNF (tumor necrosis factor): marker, IEP PMID:21334264

Disease: Vogt-Koyanagi-Harada disease
An autoimmune disease that is caused by T helper cell mediated autoimmune attack of melanocytes resulting in inflammation of the inside of the eye, whitening of hair, skin pigment loss, and meningitis.
Identifier: DOID:12297
Synonyms: Harada's disease; uveomeningoencephalitic syndrome; uveomeningoencephalitides; Uveomeningoencephalitis; VKH Syndrome; VKH Syndrome (Vogt Koyanagi Harada)
Parent terms: is a autoimmune disease of skin and connective tissue; is a uveitis; is a syndrome; is a autoimmune disease of the nervous system
